vegf
Homo sapiens, Harmonizome dataset Phosphosite Textmining Biological Term Annotations

Set type: biological term
Association: protein-biological term associations by occurrence of biological term in abstracts of publications describing phosphosite on protein
Measurement: association by text-mining

Genes (69):
- IKBKB (inhibitor of nuclear factor kappa B kinase subunit beta)
- STAT1 (signal transducer and activator of transcription 1)
- MAP2K1 (mitogen-activated protein kinase kinase 1)
- PTK2 (protein tyrosine kinase 2)
- TP53 (tumor protein p53)
- DAB2 (DAB adaptor protein 2)
- OCLN (occludin)
- HDAC7 (histone deacetylase 7)
- MAPK14 (mitogen-activated protein kinase 14)
- RELA (RELA proto-oncogene, NF-kB subunit)
- GSK3A (glycogen synthase kinase 3 alpha)
- SP3 (Sp3 transcription factor)
- CBL (Cbl proto-oncogene)
- CREB1 (cAMP responsive element binding protein 1)
- STAT3 (signal transducer and activator of transcription 3)
- EIF4E (eukaryotic translation initiation factor 4E)
- SRC (SRC proto-oncogene, non-receptor tyrosine kinase)
- NFKBIA (NFKB inhibitor alpha)
- JAK2 (Janus kinase 2)
- RAF1 (Raf-1 proto-oncogene, serine/threonine kinase)
- H3C1 (H3 clustered histone 1)
- CTNNB1 (catenin beta 1)
- HNRNPK (heterogeneous nuclear ribonucleoprotein K)
- JUN (Jun proto-oncogene, AP-1 transcription factor subunit)
- AKT1 (AKT serine/threonine kinase 1)
- KDR (kinase insert domain receptor)
- PDZK1 (PDZ domain containing 1)
- PRKD1 (protein kinase D1)
- PRKCZ (protein kinase C zeta)
- PTK2B (protein tyrosine kinase 2 beta)
- ACACA (acetyl-CoA carboxylase alpha)
- RPS6KB1 (ribosomal protein S6 kinase B1)
- MAPK1 (mitogen-activated protein kinase 1)
- GIT1 (GIT ArfGAP 1)
- PLCG1 (phospholipase C gamma 1)
- FLT4 (fms related receptor tyrosine kinase 4)
- MAPK3 (mitogen-activated protein kinase 3)
- SP1 (Sp1 transcription factor)
- PLEKHG5 (pleckstrin homology and RhoGEF domain containing G5)
- PFN1 (profilin 1)
- ACACB (acetyl-CoA carboxylase beta)
- BMX (BMX non-receptor tyrosine kinase)
- CDH5 (cadherin 5)
- PXN (paxillin)
- PRKAA1 (protein kinase AMP-activated catalytic subunit alpha 1)
- HDAC5 (histone deacetylase 5)
- PRKCB (protein kinase C beta)
- NRP1 (neuropilin 1)
- BRAF (B-Raf proto-oncogene, serine/threonine kinase)
- JAK1 (Janus kinase 1)
- ETS2 (ETS proto-oncogene 2, transcription factor)
- PTPRJ (protein tyrosine phosphatase receptor type J)
- CHUK (component of inhibitor of nuclear factor kappa B kinase complex)
- PTPN6 (protein tyrosine phosphatase non-receptor type 6)
- MYL9 (myosin light chain 9)
- EIF4EBP1 (eukaryotic translation initiation factor 4E binding protein 1)
- TSC1 (TSC complex subunit 1)
- PAK1 (p21 (RAC1) activated kinase 1)
- HDAC4 (histone deacetylase 4)
- FLT1 (fms related receptor tyrosine kinase 1)
- NOS3 (nitric oxide synthase 3)
- ATF1 (activating transcription factor 1)
- HDAC9 (histone deacetylase 9)
- G6PD (glucose-6-phosphate dehydrogenase)
- GSK3B (glycogen synthase kinase 3 beta)
- MET (MET proto-oncogene, receptor tyrosine kinase)
- PRKCD (protein kinase C delta)
- HSP90AB1 (heat shock protein 90 alpha family class B member 1)
- CAV1 (caveolin 1)
